Gene set: RHO GTPases Activate NADPH Oxidases R-HSA-5668599
Species: Homo sapiens
Database: Enrichr library Reactome 2022
Set type: genes taking part in a curated pathway
Resource: https://reactome.org/download-data

Genes (24):
- RAC2 (Rac family small GTPase 2)
- NOX3 (NADPH oxidase 3)
- S100A8 (S100 calcium binding protein A8)
- MAPK3 (mitogen-activated protein kinase 3)
- PDZD2 (PDZ domain containing 2)
- NCF4 (neutrophil cytosolic factor 4)
- NOXA1 (NADPH oxidase activator 1)
- CYBA (cytochrome b-245 alpha chain)
- MAPK11 (mitogen-activated protein kinase 11)
- PRKCA (protein kinase C alpha)
- NCF2 (neutrophil cytosolic factor 2)
- CYBB (cytochrome b-245 beta chain)
- NOX1 (NADPH oxidase 1)
- MAPK14 (mitogen-activated protein kinase 14)
- PIK3C3 (phosphatidylinositol 3-kinase catalytic subunit type 3)
- PRKCB (protein kinase C beta)
- PRKCD (protein kinase C delta)
- MAPK1 (mitogen-activated protein kinase 1)
- PRKCZ (protein kinase C zeta)
- RNASE1 (ribonuclease A family member 1, pancreatic)
- S100A9 (S100 calcium binding protein A9)
- NOXO1 (NADPH oxidase organizer 1)
- PIK3R4 (phosphoinositide-3-kinase regulatory subunit 4)
- NCF1 (neutrophil cytosolic factor 1)
